Organism: Homo sapiens
Source: Probes & Drugs

Targets (5):
- CYP1A2 (cytochrome P450 family 1 subfamily A member 2): biochemical pActivity 4.6
- CYP2C19 (cytochrome P450 family 2 subfamily C member 19): biochemical pActivity 5.4
- CYP2C9 (cytochrome P450 family 2 subfamily C member 9): biochemical pActivity 4.95
- CYP2D6 (cytochrome P450 family 2 subfamily D member 6 (gene/pseudogene)): biochemical pActivity 5.3
- CYP3A4 (cytochrome P450 family 3 subfamily A member 4): biochemical pActivity 5.7

Compound: PD229009
